Angiomyolipoma of kidney
Homo sapiens, Enrichr library DisGeNET

Set type: genes associated with a disease
Resource: https://www.disgenet.org

Genes (21):
- OGG1 (8-oxoguanine DNA glycosylase)
- VIM (vimentin)
- TP53 (tumor protein p53)
- PDGFRB (platelet derived growth factor receptor beta)
- PAX8 (paired box 8)
- TSC2 (TSC complex subunit 2)
- TSC1 (TSC complex subunit 1)
- EGF (epidermal growth factor)
- IGF1 (insulin like growth factor 1)
- MTOR (mechanistic target of rapamycin kinase)
- RPS6 (ribosomal protein S6)
- PDGFC (platelet derived growth factor C)
- CD68 (CD68 molecule)
- KRT8 (keratin 8)
- TESC (tescalcin)
- CDKN1B (cyclin dependent kinase inhibitor 1B)
- SLC12A3 (solute carrier family 12 member 3)
- KIT (KIT proto-oncogene, receptor tyrosine kinase)
- MEN1 (menin 1)
- PMEL (premelanosome protein)
- ABO (ABO, alpha 1-3-N-acetylgalactosaminyltransferase and alpha 1-3-galactosyltransferase)
